GO term: Kit signaling pathway
Species: Gallus gallus
Database: Gene Ontology annotations
Description: The series of molecular signals initiated by the binding of stem cell factor to the tyrosine kinase receptor KIT on the surface of a target cell, and ending with regulation of a downstream cellular process, e.g. transcription. Stem cell factor (KIT ligand) binding to the receptor Kit mediates receptor dimerization, activation of its intrinsic tyrosine kinase activity and autophosphorylation. The activated receptor then phosphorylates various substrates, thereby activating distinct signaling cascades within the cell that trigger a change in state or activity of the cell.
Identifier: GO:0038109
Synonyms: Kit signalling pathway; SCF signaling pathway; stem cell factor receptor signaling pathway; stem cell factor signaling pathway
Parent terms: is a cell surface receptor protein tyrosine kinase signaling pathway; is a cytokine-mediated signaling pathway; part of cellular response to stem cell factor stimulus
Aspect: biological process
Evidence codes: IBA biological aspect of ancestor; IEA electronic annotation

Genes annotated directly (2):
- KIT (KIT proto-oncogene, receptor tyrosine kinase): involved in, IEA; IBA
- FER (fer (fps/fes related) tyrosine kinase): involved in, IEA
